Set: PMC2876079-1471-2407-10-165-S2.XLS-UP In Stroma-Unnamed 1
Species: Homo sapiens
Database: Enrichr library Rummagene signatures
Study: PMC2876079
Set type: gene sets mined from supplementary tables of open-access papers
Resource: https://rummagene.com/

Labelled up (271):
ACTA2, ACTC1, ACTG2, ACTN1, ADAMTS5, ADGRL1, ADH5, AHNAK2, AKAP12, ALDH1A2, ALDH2, ANGPT1, ANK2, ANP32E, ANXA2, ANXA2P2, AOC3, AOPEP, APOBEC3B, APOBEC3D, APOBEC3F, APOBEC3G, APOBEC3H, ARHGEF6, ARMCX1,
ASPA, ATP1A2, ATP1B1, ATP2A2, BDH2, BEX1, BEX2, BMP5, BTG3, C1S, C3, C7, CALD1, CALM1, CAND2, CAV1, CAV2, CCL5, CCND2, CCR5, CDC42EP3, CDH10, CELF2, CES1, CES1P1,
CETN2, CFD, CHGB, CHN1, CHRDL1, CHST15, CLIC4, CLU, COL14A1, COL16A1, COL1A2, COL3A1, COL4A1, COL4A2, COL4A3, COL4A6, COL6A3, CRYAB, CSRP1, CSRP2, CST7, CX3CR1, CXCL13, CXCL9, CXCR4,
DCN, DDHD2, DES, DKK3, DMD, DNAJC15, DPT, DPYSL2, DPYSL3, DST, DZIP1, ECM2, EDNRA, EFEMP1, EFEMP2, EFS, ENPP2, EPAS1, EPB41L2, FAM114A1, FBLN1, FERMT2, FGFR2, FHL1, FHL2,
FHOD3, FLNA, FLNC, FN1, FNBP1, FXYD6, FXYD6P3, FYCO1, FZD7, GBP1, GBP2, GBP3, GJA1, GMFG, GNAZ, GPRASP1, GRK5, GSDME, GSTM3, GZMA, GZMK, HACD1, HEPH, HIGD1A, HLA-DQA1,
HLA-DQA2, HLA-DQB1, HLA-DQB2, HS3ST3A1, HSPB8, IGF1, IGFBP3, IL6ST, ITPR1, ITSN1, JAM3, KANK2, KCNAB1, KCNJ8, KCNMA1, KPNA3, LAMA4, LAMB1, LCP2, LDB3, LDHB, LGALS1, LMO3, LMOD1, LRRN3,
MAL, MAOB, MAP1B, MATN2, MBNL1, MBNL2, MCAM, MEF2C, MEIS1, MEIS2, MGP, MICAL1, MSRB2, MTR, MXRA7, MYH11, MYH6, MYL9, MYLK, MYOF, NACC2, NEBL, NELL2, NID1, NID2,
NLRP1, NR2F1, OGN, OLFML1, OPA1, OPTN, PALLD, PARVA, PCOLCE2, PCP4, PDGFC, PDZRN4, PEG3, PELO, PIP5K1C, PLA2G5, PLCG2, PLN, PLPP3, PLS3, PMP22, PNMA1, POU2AF1, PPP1R12A, PPP1R12B,
PPP2CB, PRKAR2B, PRKCA, PRKCB, PTGIS, PTP4A2, PTPRC, PTPRD, RAB31, RABGAP1L, RARRES2, RASL12, RBPMS, RCAN2, RECQL, RGS2, RIMS3, RYR2, S100A4, SCHIP1, SCRG1, SEC23A, SERPINB1, SERPINB9, SERPINF1,
SERPING1, SGCG, SH3BGR, SH3BGRL, SHISAL1, SLC24A3, SLC47A1, SLC47A2, SNAI2, SNAP25, SORBS1, SP140, SP140L, SPARC, SPARCL1, SPON1, SSX2IP, STAC, STOM, SULF1, SVIL, SYNM, TAGLN, TBL1X, TBL1Y,
TF, TFPI, TGFB1I1, TGFBI, TIMP3, TMEM100, TMEM127, TNS1, TOR1AIP1, TPM1, TPM2, TRHDE, TRPC4, TUBB6, VCL, VWA5A, WFDC1, WIPF1, ZCCHC24, ZEB1, ZFP36L1
